Gene list: fcn2
Species: Homo sapiens
Database: Harmonizome dataset GeneRIF Biological Term Annotations
Description: ficolin (collagen/fibrinogen domain containing lectin) 2. The product of this gene belongs to the ficolin family of proteins. This family is characterized by the presence of a leader peptide, a short N-terminal segment, followed by a collagen-like region, and a C-terminal fibrinogen-like domain. This gene is predominantly expressed in the liver, and has been shown to have carbohydrate binding and opsonic activities. Alternatively spliced transcript variants encoding different isoforms have been identified. [provided by RefSeq, Jul 2008] (NCBI Entrez Gene Database, 2220)
Set type: biological term
Association: gene-biological term associations from literature-supported statements describing functions of genes
Measurement: association by literature curation

Genes (3):
MASP2, FCN2, MBL2
